oligo-1,6-glucosidase activity
Macaca mulatta, Gene Ontology annotations

Catalysis of the hydrolysis of (1->6)-alpha-D-glucosidic linkages in some oligosaccharides produced from starch and glycogen by alpha-amylase, and in isomaltose. Releases a free alpha-D-glucose.

Identifier: GO:0004574
Parent terms: is a alpha-glucosidase activity
Aspect: molecular function
Evidence codes: IEA electronic annotation

Genes annotated directly (3):
- MGAM (maltase-glucoamylase): enables, IEA
- MGAM2 (maltase-glucoamylase 2 (putative)): enables, IEA
- SI (sucrase-isomaltase): enables, IEA
